GO term: histone H1 reader activity
Species: Homo sapiens
Database: Gene Ontology annotations
Description: A histone reader that specifically binds either to an unmodified histone H1 or a form modified by a post-translational modification on a specific residue. The most common PTMs on histones are methylation, acetylation and phosphorylation.
Identifier: GO:0140128
Parent terms: is a histone reader activity
Child terms with annotated genes: histone H1K26me1 reader activity (4); histone H1K26me2 reader activity (4)
Aspect: molecular function
Evidence codes: IDA direct assay

Genes annotated directly (1):
- L3MBTL1 (L3MBTL histone methyl-lysine binding protein 1): enables, IDA PMID:19144645

Further genes annotated to more specific terms (3):
- CBX1 (chromobox 1)
- CBX3 (chromobox 3)
- CBX5 (chromobox 5)
